Set: PMC3704444 F1
Species: Homo sapiens
Database: Enrichr library PFOCR Pathways 2023
Study: PMC3704444
Set type: genes read from a pathway figure of a published paper
Resource: https://pfocr.wikipathways.org/

Genes (9):
SMG7, SMG6, DIS3, ATF6, SMG1, EXOSC3, UPF1, UPF2, ELF2
